# regulation of cell projection organization (GO:0031344)

Organism: Caenorhabditis elegans
Source: WormEnrichr library Coexpression Predicted GO Biological Process 2018
Set type: genes predicted for the term from their co-expression with genes already linked to it

Genes (192):
eps-8 madf-5 mrp-1 apa-2 rpl-23A.1 unc-36 frm-2 cpna-5 ist-1 tag-343 lin-1 ikb-1 egl-13 pde-4 set-30 ace-2 bug-1 dyc-1 sma-6 dys-1 sem-4 nhx-5 exc-7 kin-29 unc-43
kin-20 nsy-4 syd-1 F54D1.6 kgb-1 zfh-2 unc-94 unc-9 fos-1 tsp-14 unc-103 tax-6 F44A2.5 dre-1 tmc-1 ppm-2 alg-1 cpna-1 rei-2 acy-1 asd-2 pgp-10 ras-1 sma-9 dlk-1
jph-1 let-653 deb-1 unc-68 mca-2 ZC190.4 C18B12.4 hda-4 egl-44 apl-1 cdk-14 mab-31 tni-1 daf-12 slt-1 exc-5 pat-4 eff-1 unc-82 mef-2 unc-13 unc-112 stn-1 plx-2 cnnm-1
unc-14 clip-1 madd-2 twk-8 tnt-3 zag-1 efn-2 unc-53 tpa-1 hlh-30 nlg-1 F43B10.1 shn-1 ldb-1 snf-1 daf-5 pat-2 hif-1 kin-1 aex-3 sup-37 egl-20 tni-4 apm-1 daf-3
lin-2 ace-1 sad-1 elt-3 unc-10 unc-73 plc-1 dsh-1 olrn-1 egl-8 egl-19 uig-1 sym-2 gar-3 unc-115 blmp-1 lin-14 gpa-17 unc-96 gid-2 daf-4 slo-1 cfi-1 lgc-50 iff-2
Y67D8C.9 hlb-1 mlk-1 hlh-11 svh-5 dep-1 meic-1 twk-18 mak-2 dgk-1 soc-2 nkb-3 unc-83 unc-49 pry-1 nhl-1 nep-2 toca-1 gbb-1 rpl-11.2 frm-3 ceh-18 rgl-1 gldi-7 klc-2
fbxl-1 egl-30 acy-3 smp-1 syx-2 atgp-1 unc-7 kin-36 B0198.3 kin-2 camt-1 bar-1 rrc-1 ccb-1 rfip-1 myrf-2 his-71 kcc-2 lrch-1 lin-59 aat-5 gap-1 vab-9 pat-12 sek-1
F21D12.3 ptl-1 nhr-3 saeg-1 vhp-1 peb-1 sup-12 ftt-2 nhr-49 myrf-1 lgc-39 jmjd-3.1 snf-11 abts-3 zfp-1 daf-19 acr-8
